# POU1F1 (POU class 1 homeobox 1)

Organism: Homo sapiens
Source: ChEA3 tissue library, urinary
Content: genes co-expressed with the factor in samples of this tissue

Co-expressed genes (300):
SGO1P1, TRIM42, RPEP3, FABP7P1, GAPDHP32, TPMTP2, FSHR, RP11-427P5.2, RP11-231E6.3, COPS8P2, SLC25A14P1, AC009303.3, GS1-304P7.2, RP11-296O14.1, RP11-55C6.1, PDC, MICOS10P4, HSPE1P19, MEPE, TSEN15P2, AL356289.1, AC027612.1, RP11-97F8.1, HINT2P1, RP11-77O7.1,
RP11-445J14.1, GAPDHP27, ZBTB8OSP1, MTND2P14, GAPDHP48, TMPRSS11CP, AC108868.3, RPL23AP85, RP11-488L18.6, MTCO1P46, MTND2P23, AC007679.4, MTND3P10, RP11-272L13.2, MTCO3P43, RP11-513D4.1, RP11-641C17.2, RAD51AP1P1, RP4-593M8.1, DEFB122, RP4-800M22.2, AC140076.1, RP11-624D20.1, AF224669.3, LINC00328-2P,
GAPDHP59, TMA16P2, RP11-301G23.1, HNRNPDLP2, MTND6P6, HNRNPA1P66, RNFT1P2, NPM1P29, AC012065.5, RP11-592P9.3, NDUFB1P2, LYG2, ELOCP21, RPL7L1P13, RP11-157F20.1, YBX1P3, RP11-84O12.3, RP11-39E3.4, RP11-311B14.1, HMGB3P9, RP4-725K1.1, ATP1B1P1, AC006335.11, AC019070.1, MTND5P25,
SLC2A3P2, GAPDHP33, GDI2P2, RP11-384A12.1, MTND4P26, RP11-382D8.3, LDHAL6EP, RP4-635A23.3, ELOBP3, VPS26AP1, FCF1P7, DPRXP1, RP4-591B8.2, SERBP1P5, RP11-395M19.1, EDDM3CP, RPL17P17, RP11-739N20.3, MTND4LP16, AC092638.1, TBCAP2, MTCO1P14, RP11-747H12.5, SERPINI2, AC006994.1,
GPR88, RP11-50D9.4, RP11-334A14.2, WDR82P1, RP11-568G11.4, RP11-359I18.1, EEF1B2P8, RP1-308E4.1, NDUFB4P1, UBE2V1P2, RP11-690I21.1, RP4-614C10.1, TPM3P7, RP11-622A1.1, AOX3P, MTND5P16, RP4-713B5.2, AC074367.1, RP11-424I3.1, COX6B1P5, RP11-815I22.1, RP4-612C19.1, AC068042.1, AC024067.1, RP11-262D11.2,
COX6CP13, AGGF1P10, OR10J5, MTND4P23, OR2T11, LTV1P1, RP11-777B9.1, RP11-775J23.2, VPS26BP1, RPL5P13, RP11-386I14.3, MTCO1P48, RP11-551G24.2, NPM1P39, CBX5P1, RP11-134N8.2, RP11-529H22.1, RP11-641C17.4, RP11-218C23.1, RPL21P32, AGGF1P3, AC093850.1, RPL6P2, GAPDHP39, RP4-635A23.4,
HSPA8P19, CTD-2272D18.2, KLHL2P1, HSD3BP3, AC023271.1, RP11-341N2.5, TMPRSS11GP, AC016577.1, RP11-272L13.4, RP11-365D23.4, GTF2A1L, RP11-333E13.2, RP11-177A2.5, AC008074.5, RP5-966M1.7, RPL7AP26, MTND1P34, PTTG2, RP11-453E17.4, RPL31P20, PLSCR2, OR1C1, HMGB1P3, SUMO1P2, AC069063.2,
RP11-360D2.2, HSPE1P13, TDRD15, RP11-84O12.2, OR2T3, RP11-731J8.1, RP11-641C17.3, RPS7P15, NDUFAF4P4, LHCGR, RP11-163G10.2, EIF2S2P2, CTB-179I1.1, RP11-378J18.6, NPM1P41, RP11-478C1.8, RP11-206F17.2, VDAC2P3, MTATP6P22, HSPA8P18, ST13P20, PP2D1, AC097721.1, RPL26P9, RP11-214J9.1,
AC073052.1, MTCO3P39, AC009948.7, RP4-700A9.1, MTATP6P26, WASF1P1, RP11-182I10.1, AC068724.1, AC018463.4, RPL21P23, PHB1P12, RP11-430L17.1, RPS12P5, RPL18AP7, AC009302.2, SPMIP2, ZCWPW2, ERMN, HIGD1AP14, CHCHD2P5, RP11-568K15.2, FAM204BP, RP11-420C9.1, RP11-451F14.1, RP11-588L15.1,
AC007256.5, TXNP6, OR2AS2P, PTPN2P1, B3GALNT1P1, NAP1L4P1, CIR1P2, RPS3AP12, AC019097.7, RP11-330C7.3, AC008280.1, AC006427.2, RP11-557J10.3, TAFA1, PABPC1P7, MTND1P28, AC006026.1, ARL4AP2, LRRC39, RGPD4, PTP4A1P1, RPL23AP30, RP11-296O14.2, HMGB3P14, RP11-553N16.1,
RP11-392O18.2, MTATP8P1, RP11-142L1.3, SETP10, RP11-216N14.7, RPL23AP17, STX19, RP11-297K7.1, GAPDHP49, MSTN, RP11-390G14.1, MTCO3P18, CCNJP2, AC004069.1, EIF2S2P5, HNRNPA1P6, RPL7AP15, MTCO1P29, OR2T29, RP11-438F14.10, MTND5P28, RP11-211A18.2, HTR5BP, RP4-809F4.1, AURKAP1,
RP11-163G10.4, OR2T5, PRDX3P4, RPL12P20, RPSAP20, AC092159.1, TIGD4, RP11-315D13.1, DUTP1, TUBB4BP5, RPSAP16, RPS23P5, AC104304.4, GPR52, C3orf49, HMGB3P10, RP11-501M7.1, OR2T7, LRRC66, AC074375.1, CFAP57, DPPA2P3, CD1E, RP11-489M13.1, MTND4LP14
